Organism: Macaca mulatta
Source: Gene Ontology annotations
Aspect: biological process
Evidence codes: IBA biological aspect of ancestor; IEA electronic annotation

Genes annotated directly (2):
- KRT12 (keratin 12): involved in, IBA; IEA
- KRT16 (keratin 16): involved in, IBA; IEA

Genes annotated directly: involved in, IBA (28):
- DAG1 (dystroglycan 1)
- GREB1 (growth regulating estrogen receptor binding 1)
- GREB1L (GREB1 like retinoic acid receptor coactivator)
- KRT10 (keratin 10)
- KRT13 (keratin 13)
- KRT19 (keratin 19)
- KRT20 (keratin 20)
- KRT23 (keratin 23)
- KRT24 (keratin 24)
- KRT25 (keratin 25)
- KRT26 (keratin 26)
- KRT27 (keratin 27)
- KRT28 (keratin 28)
- KRT32 (keratin 32)
- KRT33A (keratin 33A)
- KRT35 (keratin 35)
- KRT36 (keratin 36)
- KRT37 (keratin 37)
- KRT39 (keratin 39)
- KRT40 (keratin 40)
- KRT9 (keratin 9)
- LOC705939 (keratin, type I cuticular Ha3-II)
- LOC706063 (keratin, type I cuticular Ha4)
- LOC706173 (keratin, type I cuticular Ha1)
- LOC706390 (keratin, type I cuticular Ha8)
- SOX10 (SRY-box transcription factor 10)
- SOX8 (SRY-box transcription factor 8)
- SOX9 (SRY-box transcription factor 9)

Genes annotated directly: involved in, IEA (6):
- TNC (tenascin C)
- VCL (vinculin)
- RIPK4 (receptor interacting serine/threonine kinase 4)
- MEGF8 (multiple EGF like domains 8)
- YAP1 (Yes1 associated transcriptional regulator)
- TIMELESS (timeless circadian regulator)

Further genes annotated to more specific terms (155):
PDCD10, KLHL3, EDNRA, LOC717517, KIF26B, KRT71, FGF10, PAX2, DLL1, WDR1, SEMA4C, MTHFD1, A0A5F8A465, GATA3, DNAAF1, LIN7C, MTSS1, TBX2, SIX2, CARMIL2, FLNA, SOX17, BCL2, ITGA5, INTU,
NOTCH1, FOLR1, GRHL3, IRX1, MET, TIE1, PKD2, WT1, PTCH1, ADAM17, HES1, WNT11, MSN, FGF2, CSMD1, GREM1, APLNR, RHOC, DVL2, ACVR1, HES5, SH3BP1, LRG1, SEMA3E, OSR1,
TRAF6, NRARP, DEAF1, LHX1, BRSK1, GDF2, PHACTR4, RBPJ, GATA4, FLRT3, ACTB, VEGFA, DDR1, PAX8, NKX2-1, COL5A1, KDF1, DNAAF19, TGFBR2, TGFB2, FOXN1, HBEGF, DSC1, TBX18, SFRP2,
CTSZ, F7HJH1, RHBDF2, CTNNB1, BMP7, SLIT2, IFT54, VASP, NHERF1, LOC114673061, WNT7A, PAFAH1B1, PALS1, HS3ST3A1, CTSH, OPHN1, CDC42, SMO, IRX3, ASB2, PKD1, RHOA, ACTG1, DLX3, KDR,
ARHGAP24, NOTCH2, IRX2, FGF1, ARHGAP12, MMP12, DVL1, LRP2, CCDC39, BMP4, RYR2, PLXNB2, FUZ, BCL10, PAK1, BTBD7, COL4A1, TGFB1, SOX11, WNT10A, MYO9A, RALA, FOXD1, PDPN, LGR4,
ARHGAP35, VANGL2, PERP, MTHFD1L, WNK4, NKD1, NPHP3, SIX1, MESP1, FOXH1, ENG, DLL4, PLET1, CD44, AIRE, SYNE4, ZIC3, ZDHHC7, PRICKLE1, TBX20, IHH, NKX3-1, KDM2B, SALL1, EPHA2,
NOG, MKS1, A0A1D5QGH4, CAMSAP3, ACVRL1

GO term: morphogenesis of an epithelium
The process in which the anatomical structures of epithelia are generated and organized. An epithelium consists of closely packed cells arranged in one or more layers, that covers the outer surfaces of the body or lines any internal cavity or tube.
Identifier: GO:0002009
Synonyms: epithelium morphogenesis
Parent terms: is a tissue morphogenesis; part of epithelium development
Child terms with annotated genes: morphogenesis of a polarized epithelium (19); morphogenesis of an epithelial sheet (30); morphogenesis of an endothelium (4); morphogenesis of embryonic epithelium (35); morphogenesis of follicular epithelium (1); initiation of neural tube closure (1); epidermis morphogenesis (12); convergent extension (3); epithelial tube morphogenesis (102); morphogenesis of an epithelial fold (1); dichotomous subdivision of an epithelial terminal unit (2); prostate gland epithelium morphogenesis (2); morphogenesis of a branching epithelium (37); renal vesicle morphogenesis (7); nephron epithelium morphogenesis (31); thymus epithelium morphogenesis (2)
